Gene set: Abnormal Proximal Convoluted Tubule Morphology MP:0004756
Species: Mus musculus
Database: Enrichr library MGI Mammalian Phenotype Level 4 2024
Set type: genes associated with a phenotype
Resource: http://www.informatics.jax.org/

Genes (48):
Alms1, Ap3d1, Aprt, Aqp11, Bcr, Bcs1l, Bdkrb2, C1galt1, Cdh4, Col18a1, Col4a1, Cripto, Ctbs, Dkc1, Galnt11, Golm1, Grm1, Hells, Hexb, Hgsnat, Hp, Hpx, Itga3, Klf1, Lgmn,
Lrp2, Lrrk2, Mmut, Mxi1, Neil1, Neu1, Nos3, Nphs2, Pkhd1, Pmm2, Prickle1, Ptgs2, Tns1, Rpgrip1l, Sall1, Slc19a3, Slc7a7, Tcf21, Tet2, Umod, Uros, Vegfa, Whamm
